Organism: Homo sapiens
Source: ChEA3 tissue library, circulatory
Content: genes co-expressed with the factor in samples of this tissue

Co-expressed genes (300):
BORCS8-MEF2B, ADAT3, ATG4B, ABHD16B, ARMC7, ZNF628, PRR7, ZNF446, ABHD8, ZNF653, GLI4, VPS37D, ZNHIT2, SLC45A1, ARHGAP39, HYAL3, TMEM86B, PEX14, CCDC183, CCDC106, TPRN, TMUB1, GFER, ENKD1, ELFN2,
ASIC3, SLC9A5, MCAT, SPATA2L, SNORC, UBALD1, KPTN, SIRT6, PPM1J, MRPL38, UCN, CBARP, CYSRT1, CFAP410, PRICKLE3, FRS3, SOX15, COL11A2, CPTP, PEX11G, SLC66A1, GPS1, COMTD1, CEP131, GDF1,
C1orf159, ZBTB48, R3HDM4, RHBDD3, URAHP, ZNF580, ANKRD23, RBM42, DOHH, CFAP184, NAA80, CCDC137, MIR1199, SH2B2, PUSL1, FAM53A, ZNF775, SDHAF1, DNASE1L2, MOSPD3, ZGLP1, HSD17B1, ZNF865, LPAR2, ESS2,
NDUFS8, FAM131C, RGS19, REEP6, INPP5J, ENDOG, ZDHHC12, ZNF408, MAP3K10, KLHL17, C19orf47, ALKBH4, PAOX, SLC25A39, KLF16, ZNF787, SAMD10, TMEM161A, LMTK3, ETV2, RELL2, LRFN4, C1QTNF12, MGAT5B, SLX9,
RNF126, SH3GL1P3, PPCDC, NUBP2, TAB1, TMEM54, SHARPIN, FBF1, MRPL4, RHBDL1, ZNF768, FBXO17, ECE2, TRABD, GAS2L1, NAT14, RP4-669L17.8, SELENOO, ZNF707, ZNF777, GPR137, CARD9, LRRC14, ATP5F1D, PORCN,
NDOR1, DECR2, RNF208, RPUSD1, PPP1R16A, TUBG2, TRADD, OXLD1, HGS, AP5Z1, RP11-34P13.15, DHX34, NOC4L, VPS9D1, C17orf100, TPGS1, FAM229A, TEPSIN, TRIP10, MACROD1, ALOX12, RNF166, MAP7D1, GET4, KIF12,
DUS1L, POLR2E, MAP1LC3A, HSD17B1P1, SLC39A3, ANTKMT, CNIH2, SIRT7, POLRMT, TMEM177, PSCA, ZFPM1, PCSK4, DGCR6L, TMEM102, CHMP6, ISOC2, NSMF, JMJD7, FAAP20, DUSP8P5, FZR1, FBXL8, KLHL26, FAM110A,
AC112497.1, RFNG, KIFC2, YDJC, GNB1L, NME3, SLC66A2, CCDC22, BAD, SYNGR2, PIERCE1, ZNF696, ZNF205, WASH7P, FLYWCH2, SGTA, MEF2B, SSH3, TBC1D25, ZGPAT, CLPP, SLC4A2, RCE1, MIIP, PIP5KL1,
ZNF598, TMEM222, CCDC124, GAMT, RILP, ZNF579, TMEM259, SCO2, FAM174C, MED25, FASTK, ZNF575, METTL25B, SNRNP70, PPP1R35, KATNB1, NADK, DAGLA, OGFOD3, ZNF524, SNAPC4, TMEM121, THAP4, EFNA3, SPHK2,
C8orf82, ELMO3, TAFAZZIN, ADCK5, CTU1, KCTD13, SRC, CCDC85B, UBE2J2, KAT2A, RAC3, MLST8, MED16, FDXR, TSEN34, RP5-1187M17.10, ZFTRAF1, SNX8, IQCE, GNB2, F12, PEX10, RBM38, E4F1, CSNK1G2,
LRWD1, B3GALT6, BORCS6, PIGZ, RASSF7, TENT5B, LRRC20, PLPPR3, STUB1, RAPGEFL1, TRIM74, ZNF784, SDF4, GJD3, TMEM187, TBC1D17, MAP2K2, SLC33A2, FLYWCH1, FBXW9, CTXN1, C6orf136, DUX4L50, MRPL12, FDX2,
CMTM1, ASPSCR1, FO538757.1, C11orf91, RITA1, HCN3, COMMD5, THAP7, UCK1, CUEDC1, SH3GLB2, SCAMP4, C1orf35, CACNB1, BRAT1, SAC3D1, SLC52A2, NME4, ZNF574, ALG1L6P, SCNN1D, MPND, EMC6, INCA1, ARRDC1

Transcription factor: ZNF837 (zinc finger protein 837)
